# PMC6420765-12864 2019 5550 MOESM5 ESM.xlsx-D4 Vs D9-Unnamed 4 CENPX

Organism: Homo sapiens
Source: Enrichr library Rummagene transcription factors
Set type: gene sets mined from supplementary tables of open-access papers
Resource: https://rummagene.com/

Genes (102):
- NCAN (neurocan)
- CHGA (chromogranin A)
- OLFM1 (olfactomedin 1)
- DOC2B (double C2 domain beta)
- DEFA5 (defensin alpha 5)
- ECEL1 (endothelin converting enzyme like 1)
- CACNG7 (calcium voltage-gated channel auxiliary subunit gamma 7)
- RXRG (retinoid X receptor gamma)
- GLIPR2 (GLI pathogenesis related 2)
- ALPL (alkaline phosphatase, biomineralization associated)
- PLXNA2 (plexin A2)
- PYCARD (PYD and CARD domain containing)
- FNDC4 (fibronectin type III domain containing 4)
- DLL3 (delta like canonical Notch ligand 3)
- SOCS1 (suppressor of cytokine signaling 1)
- HHIPL2 (HHIP like 2)
- SALL3 (spalt like transcription factor 3)
- ATP8B3 (ATPase phospholipid transporting 8B3)
- CDH11 (cadherin 11)
- KLKB1 (kallikrein B1)
- TCF7 (transcription factor 7)
- TMEM59L (transmembrane protein 59 like)
- CDX1 (caudal type homeobox 1)
- GBX2 (gastrulation brain homeobox 2)
- SIT1 (signaling threshold regulating transmembrane adaptor 1)
- NPTX2 (neuronal pentraxin 2)
- LOX (lysyl oxidase)
- DUSP4 (dual specificity phosphatase 4)
- IGFBP6 (insulin like growth factor binding protein 6)
- POU5F1 (POU class 5 homeobox 1)
- TNMD (tenomodulin)
- SLC7A3 (solute carrier family 7 member 3)
- LGALS12 (galectin 12)
- CRLF1 (cytokine receptor like factor 1)
- CCKBR (cholecystokinin B receptor)
- RAB17 (RAB17, member RAS oncogene family)
- LCN15 (lipocalin 15)
- GFPT2 (glutamine--fructose-6-phosphate transaminase 2)
- PCDH19 (protocadherin 19)
- FOXJ1 (forkhead box J1)
- JPH4 (junctophilin 4)
- LRRC55 (leucine rich repeat containing 55)
- FOXC2 (forkhead box C2)
- PPP1R1B (protein phosphatase 1 regulatory inhibitor subunit 1B)
- CD177 (CD177 molecule)
- POU5F1B (POU class 5 homeobox 1B)
- AMER3 (APC membrane recruitment protein 3)
- PDZD4 (PDZ domain containing 4)
- ZAP70 (zeta chain of T cell receptor associated protein kinase 70)
- VRTN (vertebrae development associated)
- SOWAHD (sosondowah ankyrin repeat domain family member D)
- FGF4 (fibroblast growth factor 4)
- NRGN (neurogranin)
- ITLN2 (intelectin 2)
- MATN3 (matrilin 3)
- ITLN1 (intelectin 1)
- POMC (proopiomelanocortin)
- PCDH10 (protocadherin 10)
- SOX17 (SRY-box transcription factor 17)
- MAGEB6 (MAGE family member B6)
- CHP2 (calcineurin like EF-hand protein 2)
- EMILIN3 (elastin microfibril interfacer 3)
- PALM3 (paralemmin 3)
- CAMKV (CaM kinase like vesicle associated)
- FZD10 (frizzled class receptor 10)
- CBLN1 (cerebellin 1 precursor)
- PIM2 (Pim-2 proto-oncogene, serine/threonine kinase)
- FOXA2 (forkhead box A2)
- PPP1R17 (protein phosphatase 1 regulatory subunit 17)
- ZCCHC12 (zinc finger CCHC-type containing 12)
- CARMIL2 (capping protein regulator and myosin 1 linker 2)
- HTR1B (5-hydroxytryptamine receptor 1B)
- MEDAG (mesenteric estrogen dependent adipogenesis)
- PLPP2 (phospholipid phosphatase 2)
- RCN3 (reticulocalbin 3)
- ZCCHC18 (zinc finger CCHC-type containing 18)
- TUBB2B (tubulin beta 2B class IIb)
- CAPG (capping actin protein, gelsolin like)
- LFNG (LFNG O-fucosylpeptide 3-beta-N-acetylglucosaminyltransferase)
- MAGEB6B (MAGE family member B6B)
- ZSCAN10 (zinc finger and SCAN domain containing 10)
- LARGE2 (LARGE xylosyl- and glucuronyltransferase 2)
- PLAAT5 (phospholipase A and acyltransferase 5)
- CRABP1 (cellular retinoic acid binding protein 1)
- CHST2 (carbohydrate sulfotransferase 2)
- HTR1D (5-hydroxytryptamine receptor 1D)
- FGFR4 (fibroblast growth factor receptor 4)
- TUNAR (transmembrane neural differentiation associated intracellular calcium regulator)
- GAL3ST1 (galactose-3-O-sulfotransferase 1)
- RHBDL3 (rhomboid like 3)
- SNAI1 (snail family transcriptional repressor 1)
- USP44 (ubiquitin specific peptidase 44)
- NOTUM (notum, palmitoleoyl-protein carboxylesterase)
- ELN (elastin)
- TCL1A (TCL1 family AKT coactivator A)
- COCH (cochlin)
- SHISA3 (shisa family member 3)
- MSX1 (msh homeobox 1)
- CYP26A1 (cytochrome P450 family 26 subfamily A member 1)
- CACHD1 (cache domain containing 1)
- CABP7 (calcium binding protein 7)
- KITLG (KIT ligand)

Study: PMC6420765
